# purine nucleoside triphosphate catabolic process

Organism: Schizosaccharomyces pombe
Source: Gene Ontology annotations
Aspect: biological process
Evidence codes: IBA biological aspect of ancestor

The chemical reactions and pathways resulting in the breakdown of purine nucleoside triphosphate, a compound consisting of a purine base linked to a ribose or deoxyribose sugar esterified with triphosphate on the sugar.

Genes annotated directly (1):
- ham1 (nucleoside triphosphatase Ham1): involved in, IBA

Further genes annotated to more specific terms (1):
- dut1 (deoxyuridine 5'-triphosphate nucleotidohydrolase)

Identifier: GO:0009146
Synonyms: purine nucleoside triphosphate breakdown; purine nucleoside triphosphate catabolism; purine nucleoside triphosphate degradation
Parent terms: is a purine nucleoside triphosphate metabolic process; is a nucleoside phosphate catabolic process
Child terms with annotated genes: purine deoxyribonucleoside triphosphate catabolic process (1)
